GO term: catalytic activity, acting on RNA
Species: Escherichia coli K-12
Database: Gene Ontology annotations
Description: Catalytic activity that acts to modify RNA.
Identifier: GO:0140098
Parent terms: is a catalytic activity, acting on a nucleic acid
Child terms with annotated genes: RNA helicase activity (9); RNA-3'-phosphate cyclase activity (1); RNA nuclease activity (38); RNA methyltransferase activity (35); RNA ligase activity (1); RNA strand annealing activity (3); DNA/RNA helicase activity (4); mRNA 5'-diphosphatase activity (1); oxidative RNA demethylase activity (1); RNA polymerase activity (9); RNA NAD-cap (NMN-forming) hydrolase activity (2); rRNA pseudouridine synthase activity (7); catalytic activity, acting on a tRNA (75); catalytic activity, acting on a rRNA (24); RNA topoisomerase activity (1)
Aspect: molecular function
Evidence codes: IEA electronic annotation

Genes annotated directly: enables, IEA (6):
truA, rluA, truC, truD, truB, rluE

Further genes annotated to more specific terms (158):
aat, alaS, alkB, arfB, argS, asnS, aspS, cas3, casE, cca, chpB, cmoM, cysS, dbpA, deaD, dinG, dnaG, dtd, dusA, dusB, dusC, epmA, fliA, fmt, ghoS,
glnS, gltX, gluQ, glyQ, glyS, hemA, hicA, higB, hisS, hrpA, hrpB, ileS, kptA, leuS, lhr, lysS, lysU, mazF, metG, miaA, miaB, mnmA, mnmC, mnmG, mqsR,
nfi, nudC, orn, pcnB, pheS, pheT, pnp, proQ, proS, pth, queA, rbn, relE, rhlB, rhlE, rlmA, rlmB, rlmC, rlmD, rlmE, rlmF, rlmG, rlmH, rlmI, rlmJ,
rlmL, rlmM, rlmN, rluB, rluC, rluD, rluF, rna, rnb, rnc, rnd, rne, rng, rnhA, rnhB, rnlA, rnm, rnpA, rnr, rnt, rph, rpoA, rpoB, rpoC, rpoD,
rpoS, rpoZ, rppH, rsmA, rsmB, rsmC, rsmD, rsmE, rsmF, rsmG, rsmH, rsmI, rsmJ, rsuA, rtcA, rtcB, sbcB, selA, selU, serS, smrB, srmB, symE, tadA, tapT,
tatD, tcdA, tgt, thiI, thrS, tilS, tmcA, topA, trmA, trmB, trmD, trmH, trmJ, trmL, trmO, trpS, tsaD, tyrS, valS, yafO, yafQ, ybaK, ybeY, ydiZ, yeaK,
yfdG, yfiC, yfiF, ygdG, yhaV, yicC, yjtD, yoeB
